Gene list: CHiP RCOR3-21632747
Species: Mus musculus
Database: Enrichr library ESCAPE
Study: PMID:21632747
Set type: gene sets from embryonic stem cell studies: binding targets, perturbation responses, interactions and screen hits
Resource: http://www.maayanlab.net/ESCAPE/

Genes (2072):
1110065P20Rik, 1600014C10Rik, 1700008O03Rik, 1700018A14Rik, 1700020L24Rik, 1700034H15Rik, 1700058G18RIK, 1700067P10Rik, 1700069L16Rik, 1700071K01Rik, 1700088E04Rik, 1700096K18Rik, 1700108J01Rik, 1810007D17Rik, 1810024B03Rik, 1810055G02Rik, 1810062G17Rik, 2010003K11Rik, 2310001K24Rik, 2510039O18Rik, 2810433D01Rik, 2900005J15Rik, 2900041M22Rik, 40973, 40977,
41161, 4831426I19RIK, 4833439L19Rik, 4921531C22Rik, 4930429B21Rik, 4930474N09Rik, 4930503L19Rik, 4930563E22Rik, 4930583K01Rik, 4933413J09Rik, 5031425F14Rik, 6820408C15Rik, 9130230L23Rik, A430005L14Rik, A530013C23Rik, A630075F10Rik, A730020M07Rik, A930011G23Rik, A930015D03Rik, Aaas, Aacs, Aanat, Aars2, Abca4, Abcb4,
Abcc12, Abcc4, Abcd4, Abhd2, Abr, Abt1, Acads, Acbd4, Acbd6, Accs, Accsl, Ace, Acer2, Acly, Acot6, Acp6, Acp7, Acrv1, Acsbg2, Acsl6, Actb, Actg1, Actl6b, Actn2, Actr2,
Acvr1, Acvrl1, Adad2, Adam7, Adamts14, Adamts4, Adap1, Adcyap1, Adgra1, Adgra2, Adgrb1, Adgre5, Adgrg1, Adgrv1, Adipoq, Adnp, Adprs, Adra2c, Adrb3, Afap1l2, Aff1, Afmid, Agpat5, Agtrap, Ahdc1,
AI836003, Aip, Aire, Ajap1, Ajuba, Akap13, Akip1, Akr1b8, Aktip, Aldh7a1, Aldoa, Alk, Alkbh5, Alox5ap, Alpk2, Alpl, Ambp, Ampd3, Amph, Anapc5, Anapc7, Ang, Angpt4, Angptl2, Angptl6,
Ank1, Ankrd17, Ankrd24, Ankrd37, Ankrd45, Ankrd52, Ankrd6, Ano1, Ano4, Antxr1, Dao, Ap1m1, Ap3b1, Ap3s2, Ap4e1, Apbb1, Apeh, Hap1, Aplp1, Apol7a, Appl1, Aqp12, Aqp4, Arhgap12, Arhgap24,
Arhgap39, Arhgef19, Arhgef38, Arid3a, Arid5b, Arl15, Arl6ip4, Armc12, Armc9, Armh3, Arpin, Arrb1, Arrdc2, Asb1, Asf1b, Asic4, Asns, Asprv1, Atcay, Atf2, Atf4, Atf7ip, Atl2, Atp1a3, Atp2b2,
Atp5f1e, Atp5mc1, Atp5mc2, Atp5pd, Atp6v0a2, Atp6v1b1, Atp6v1h, Atp8b2, Atp8b3, Atp9a, Atp9b, Atxn2, Atxn7l1, AU021034, Aurka, Aurkaip1, Avpi1, Azin1, B130006D01Rik, B3gnt6, B4galnt1, B4galnt2, B4galnt3, B4galnt4, Bach1,
Bag1, Baiap2, Bak1, Banf2, Barhl2, Bax, Bbs1, Bbs10, Bbx, BC003266, BC018473, BC020535, BC024386, BC026585, BC026590, BC060267, Bcam, Bcan, Bcat1, Bcl11a, Bcl3, Bcl7a, Bcl9, Bdh1, Bdkrb2,
Becn1, Best2, Bex6, Bhlha9, Bhlhe23, Bicdl2, Birc3, Birc6, Blcap, Bmal1, Bod1, Bok, Borcs6, Bpifb4, Bptf, Braf, Brk1, Btbd18, Btn1a1, Bzw1, C1ql2, C1s1, C230035I16Rik, C3ar1, C80913,
C87436, C920009B18Rik, Ca10, Ca14, Hpca, Cacna1e, Cacna1i, Cacna2d4, Cacng4, Cald1, Calm1, Caly, Camk1d, Camk2n1, Camkk2, Camkmt, Cand2, Capn11, Capns1, Caprin1, Carmil1, Castor2, Casz1, Catsperg1, Cblc,
Cbll1, Cbr3, Cbx6, Ccdc110, Ccdc158, Ccdc162, Ccdc167, Ccdc25, Ccdc30, Ccdc6, Ccdc73, Ccdc90b, Ccer2, Cckar, Ccl17, Ccl2, Ccl26, Ccn2, Ccnd3, Ccsap, Cd2, Cd244a, Cd248, Cd300a, Cd300e,
Cd300ld3, Cd72, Cdc42ep1, Cdc42ep5, Cdc42se2, Cdh10, Cdh4, Cdk1, Cdk11b, Cdk20, Cdk5r2, Cdkl4, Cdkn1a, Cdkn1c, Cdr2l, Cds2, Cdsn, Cdx2, Cemip, Cenpa, Cenpf, Cenps, Cep131, Cep19, Cep20,
Cep57l1, Cercam, Cers2, Cfap184, Cfap206, Cfap418, Cfap45, Cfap65, Cfap96, Cga, Cggbp1, Chaf1b, Chaserr, Chchd6, Chd2, Chd5, Chd8, Chd9, Chmp4c, Chn2, Chrd, Chrm4, Chrna1, Chst3, Cidea,
Cimip5, Cipc, Cirbp, Ciroz, Ckap4, Ckmt1, Clasrp, Cldn5, Clec11a, Clec2l, Clic4, Clpb, Cltc, Cmklr1, Cnn2, Cnn3, Cntnap5c, Cntrob, Coch, Col11a2, Col13a1, Col16a1, Col18a1, Col5a1, Col6a1,
Colq, Comtd1, Cops7a, Cops7b, Coq5, Cox20, Coxfa4l3, Cpeb1, Cplane1, Cplx2, Cpm, Cpn2, Cpne4, Cpne8, Cpsf6, Cpt1a, Cpz, Crip2, Crlf2, Cryba1, Csnk2a1, Csrp1, Ctbp1, Ctbp2, Ctdsp1,
Ctsd, Cux1, Cxcr1, Cyb5a, Cyb5r1, Cyb5r3, Cyb5r4, Cybrd1, Cyp21a1, Cyp26c1, Cyp46a1, Cyp4f17, Cyp4f41-ps, Cyria, Cyth4, D2hgdh, D4Ertd617e, D630039A03Rik, D630041G03Rik, D6Ertd474e, Dab1, Dact1, Dars1, Dazl, DBC1,
Dbil5, Dcaf11, Dcaf4, Dctn6, Ddit4, Ddr1, Ddx24, Ddx4, Ddx52, Ddx6, Defb22, Defb28, Defb36, Defb42, Degs2, Dennd1b, Dennd2b, Dennd2c, Derl1, Derl3, Dgkh, Dgkz, Dglucy, Hrh2, Dhx40,
Diaph1, Dicer1, Dido1, Diras1, Diras2, Dlg1, Dlg5, Dlx3, Dmc1, Dmrt1, Dmrtc2, Dnah10, Dnah8, Dnai7, Dnajc12, Dnajc3, Dnajc5, Dnajc6, Dner, Dnpep, Doc2b, Dock5, Dok5, Dpf1, Dppa3,
Drd2, Drd3, Drd5, Dscc1, Dse, Dsg3, Dsn1, Dstn, Dtx1, Dtx3l, Dtx4, Dubr, Duox1, Dusp1, Dync1i1, Dync2li1, Dysf, Dytn, E2f2, E2f7, Ece1, Edem1, Edn2, Ednrb, Eef1a1,
Eef2kmt, Eeig1, Efcab6, Efnb3, Egln3, Egr4, Ehd1, Lbp, Eid3, Eif2d, Eif3d, Eif4a1, Eif4g1, Eipr1, Elapor1, Elf2, Elfn1, Elob, Elovl3, Elp6, Emb, Emid1, Eml2, Emp3, Enah,
Enc1, Enho, Ensa, Entrep2, Epas1, Epb41l1, Epc2, Epcip, Epha10, Epha2, Eps8, Erich4, Errfi1, Esd, Esm1, Esp23, Esr2, Esrrb, Etnk1, Ets2, Evi5, Evx2, Ext2, Extl1, Ezh1,
Ezr, F2r, F730043M19Rik, Faap20, Fabp1, Fabp3, Fahd2a, Fam110d, Fam114a2, Fam131c, Fam13c, Fam163b, Fam167a, Fam167b, Fam178b, Fam181a, Fam3c, Fam43b, Fank1, Fbrsl1, Fbxl17, Fbxo2, Fbxo27, Fbxo41, Fbxw11,
Fcgr1, Fcgrt, Fcho1, Fermt2, Fgd2, Fgd5, Fgf15, Fgf18, Fgf23, Fgf4, Fgf5, Fgfr4, Fgr, Figla, Fignl1, Fignl2, Fis1, Fkbp5, Fkbp6, Flnb, Flrt1, Fndc3b, Fnip2, Fosb, Foxe1,
Foxi3, Foxj3, Foxl3, Foxn4, Foxo3, Foxo6, Fpgs, Fra10ac1, Frmd4a, Frs2, Fscn1, FUT10, Fut9, Fuz, Fzd10, Fzd2, Fzd5, Gaa, Gabbr1, Gabrb3, Gabrg2, Gad1, Gadd45a, Gadd45b, Gal3st3,
Galm, Galnt10, Galnt17, Galnt9, Gan, Garem2, Gbx1, Gcc1, Gch1, Gdap1l1, Get4, Gja10, Gjb3, Gjd2os, Gkap1, Gldc, Gli1, Gli2, Glo1, Glp1r, Glrp1, Gls2, Gltpd2, Gm10069, Gm10857,
Gm10941, Gm11190, Gm11426, Gm11468, Gm11545, Gm11961, Gm12830, Gm12887, Gm13547, Gm13611, Gm14164, Gm15348, Gm16287, Gm266, Gm3219, Gm4532, Gm4792, Gm4832, Gm5134, Gm5176, Gm525, Gm5476, Gm5523, Gm5820, Gm6402,
Gm6524, Gm6525, Gm829, Gm833, Gm9104, Gmfb, Gnai3, Gnaz, Gnb4, Gng4, Gng7, Gnpda1, Golga7, Golga7b, Golgb1, Golm1, Gorasp2, Gosr1, Got1, Got2, Gpam, Gpat2, Gpatch3, Gpatch8, Gpbp1,
Gpd2, Gpr137c, Gpr153, Gpr176, Gpr180, Gpr19, Gpr37l1, Gpr4, Gpr84, Gprc5a, Gprc5b, Gpx5, Gramd1a, Grap2, Grhl3, Gria2, Grid2ip, Grifin, Grip2, Grm1, Grm2, Grm4, Grn, Gsc, Gstp1,
Gsx1, Gtf2i, Gtf2ird1, Gtf3a, Gtf3c4, Gucy2d, Gucy2e, Gxylt2, Gyg1, Gzmc, H13, H1f0, H1f2, H2-K2, H2-Q7, H2ac15, H2AFB1, H2az1, H2az2, H2bc18, H2bc24, H3f3a, H4c2, H4c4, Haao,
Hapln3, Hapln4, Has3, Haspin, Hcn2, Hcn3, Hdac1, Hdac2, Hdgf, Heatr5a, Hebp2, Hectd1, Hectd2, Hecw1, Heg1, Helz, Herc1, Hes1, Hes2, Hes7, Hesx1, Hexb, Hgh1, Hhat, Hhex,
Hif3a, Hipk4, Hk1, Hlcs, Hmbox1, Hmcn1, Hmg20b, Hmgb4, Hmgcs2, Hmgn2, Hnrnpa3, Hnrnpd, Hoxa1, Hpdl, Hrk, Hs2st1, Hs3st3b1, Hsd17b14, Hsd17b6, Hsf2bp, Hsp90aa1, Hspa5, Hspb1, Hspb9, Hspg2,
Htr3a, Ica1l, Id1, Id2, Idh2, Ier3ip1, Ier5, Iffo1, Ifi30, Ifnar2, Ifnk, Igll1, Iglon5, Igsf10, Igsf8, Ikzf3, Il17d, Il5, Il6st, Il9r, Impa2, Ina, Inf2, Ing4, Inhbb,
Inhbc, Ino80, Ino80c, Ino80d, Inpp5a, Inpp5j, Insl3, Insyn2a, Ints1, Ints12, Ints3, Intu, Ip6k3, Ipo5, Ipo9, Irag2, Irf2bpl, Itga9, Itgb3, Itgb7, Izumo2, Jam2, Josd1, Jsrp1, Kank1,
Kat2b, Katna1, Katnal2, Kcnh3, Elk3, Kcnk12, Kcnmb2, Kcnn3, Kcnq2, Kcp, Kctd1, Kctd15, Kctd20, Kctd6, Kctd7, Kdelr1, Kdm4c, Kdm6b, Khdrbs1, Kif14, Kifap3, Kl, Klc1, Klc2, Klf13,
Klf14, Klf16, Klhdc7a, Klhdc8a, Klhl25, Klhl38, Klhl42, Klk14, Kmt2e, Kmt5b, Knl1, Kras, Krtap10-24, Krtdap, Ksr2, Kyat3, Kynu, L1td1, L3mbtl2, Lag3, Lamc2, Lamp5, Laptm5, Larp1, Lasp1,
Lbr, Ldhd, Lefty2, Lemd3, Letmd1, Lfng, Lgals12, Lgals9, Lgi1, Lgi2, Lhfpl4, Lhfpl7, Lhpp, Lhx2, Lif, Lifr, Limk1, Limk2, Lingo1, Lmnb1, Lmo1, Lmo2, Lmo3, Lmo7, Lmx1b, LOC100272221,
LOC100302688, LOC100499420, LOC100503197, LOC100503474, LOC100504616, Lpar1, Lpcat3, Lrfn3, Lrig1, Lrp2bp, Lrrc20, Lrrc27, Lrrc4, Lrrc74b, Lrrfip1, Lrrn2, Lrrtm3, Lrtm2, Lsm14a, Lurap1l, Ly6e, Ly6f, Ly6k, Lyrm7, Mab21l2,
Maco1, Mad2l1bp, Madcam1, Mael, Magi1, Malsu1, Man1a2, Man2a2, Man2b2, Manba, Maneal, Mansc1, Map1lc3a, Map4k1, Map4k5, Map9, Mapk9, Mapkapk5, Mapkbp1, Mapre3, Marco, Mast1, Matcap1, Matn2, Mb,
Mb21d2, Mboat1, Mboat2, Mcl1, Mcm3, Mcm3ap, Mdfi, Mdk, Med13l, Med16, Med23, Mef2d, Mei1, Meioc, Meis3, Meox1, Mesp1, Metap1d, Metrn, Mettl16, Mettl25b, Mex3b, Mex3d, Mfap1b, Mfap5,
Mga, Mgat3, Mgat5b, Mical1, Micu1, Micu2, Midn, Miga1, Mims1, Mindy3, Mir1190, Mir1192, MIR1196, Mir124a-3, Mir129-1, Mir129-2, Mir130a, Mir133a-2, Mir137, Mir139, Mir145a, Mir1843a, Mir1892, Mir1929, Mir1951,
Mir1963, Mir1970, Mir1983, Mir212, Mir23b, Mir2861, Mir29a, Mir29b-1, Mir3067, Mir3078, Mir3085, Mir3089, Mir31, Mir320, Mir33, Mir339, Mir346, Mir350, Mir365-2, Mir674, Mir684-1, Mir690, Mir694, Mir701, Mir760,
Mir763, Mir9-1, Mkln1, Mkrn1, Mkx, Mlana, Mllt1, Mllt6, Mlxip, Mlxipl, Mmab, Mmp19, Mmp23, Mmp24, Mmrn2, Mms22l, Mn1, Mnt, Mob1b, Mos, Mog, Morc1, Morn1, Mpped1, Mrm3,
Mroh7, Mrpl12, Mrpl33, Mrpl44, Mrpl45, Mrps16, Mrps18c, Mrps33, Mrto4, Msi2, Msl3l2, Msmb, Msra, Mta3, Mtcl1, Mtcl2, Mterf2, Mterf4, Mtf1, Mtfp1, Mtfr1l, Mthfd1l, Mtmr12, Mtmr7, Mtrfr,
Mtss1, Mtus2, Muc20, Mvp, Mxd3, Myb, Mycn, Myg1, Myh7, Myh9, Myl9, Mymx, Myo10, Myo18a, Myo18b, Myo1b, Myo1e, Myof, Myom3, Myt1, Myt1l, Mzt1, Mzt2, Naa25, Naa40,
Nab2, Nabp1, Nabp2, Nacc2, Naglu, Nagpa, Nanog, NANOGPD, Nap1l1, Nap1l5, Nars2, Nat8f4, Nav1, Ncald, Ncan, Ncbp2as2, Ncf1, Nckap5l, Ncmap, Ncoa3, Ncoa7, Ncor1, Ndst2, Ndufa6, Ndufaf4,
Ndufb5, Ndufs7, Necap2, Nectin2, Nedd4l, Nefh, Nek6, Nek8, Neurl1a, Neurog3, Nf2, Nfatc2, Nrf1, Nfe2l1, Nfic, Nfkb2, Nfkbia, Nfs1, Nhsl3, Niban2, Ninj2, Nipal4, Nlk, Nlrp4f, Nlrp6, Nlrp9a,
Nmral1, Nms, Noa1, Nob1, Noct, Nodal, Nol11, Arc, Nos1, Nosip, Notch3, Notum, Npas1, Npc1l1, Npr1, Nptx1, Nptxr, Nr1d1, Nr4a1, Tec, Nrarp, Nrcam, Nrsn2, Nrtn, Nrxn3,
Nsd1, Nsun2, Ntn1, Ntrk2, Ntrk3, Nuak2, Nudt1, Nudt3, Nudt4, Nudt5, Nufip1, Numbl, Nup160, Nup42, Nup54, Nxph2, Nxph3, Oas1d, Ociad2, Ocstamp, Odaph, Olfm3, Oma1, Onecut2, Opa3,
Optc, Or13p8, Or1e16, Id3, Or2aa1, Or2bd2, Or4d1, Or4k15c, Or6d12, Or6z3, Orai2, Osbpl7, Oscar, Otog, Otulin, Oxa1l, P2rx4, P4ha1, Pacsin1, Padi3, Pah, Pak1ip1, Pakap, Palm3, Pank3,
Papln, Papola, Paqr8, Parp1, Parp12, Pax4, Pax6, Pax8, Paxbp1, Pcbp3, Pcca, Pcdh1, Pcdhgb7, Pclo, Pcnx2, Pcyox1l, Pdcd6ip, Pde2a, Pde4a, Pde8a, Pdia5, Pdik1l, Pdk4, Pdpn, Pds5a,
Pebp1, Pef1, Peg13, Pex5l, Pfas, Pgcka1, Pgghg, Pgrmc2, Phactr3, Phc1, Phf2, Phf3, Phkg1, Phldb3, Phospho2, Phyh, Phyhipl, Phykpl, Pi16, Pigh, Pigm, Pik3ap1, Pik3cd, Pik3ip1, Pik3r4,
Pinlyp, Pipox, Pirt, Pitpna, Pitpnc1, Pitpnm3, Piwil1, Pla2g2e, Pla2g6, Pla2r1, Platr26, Plau, Plce1, Plch2, Pld1, Pldi, Plec, Plekhf1, Plekhg5, Plin3, Plk5, Plod3, Plppr1, Pltp, Plxdc1,
Plxdc2, Pmepa1, Pnkp, Pnp2, Polr1b, Polr2a, Polr2e, Polr3h, Pomc, Pomp, Pomt1, Pomt2, Pop5, Popdc1, Potefam3e, Pou5f1, Pou6f1, Ppef2, Ppfibp2, Ppif, Ppil3, Ppm1a, Ppm1b, Ppm1f, Ppp1cb,
Ppp1r14a, Ppp1r18, Ppp1r1b, Ppp1r26, Ppp1r9b, Ppp2r3c, Ppp2r5b, Ppp2r5c, Pptc7, Prcd, Prdm11, Prdm2, Prdm5, Prdx5, Prex1, Prex2, Mbp, Prkaa2, Prkag2, Prkar1b, Prkar2b, Prkci, Prl2c2, Proc, Prom2,
Prpsap1, Prr19, Prr22, Prrt3, Prss27, Prss30, Prune2, Psat1, Psd4, Psen2, Psg18, Psg29, Psip1, Psma6, Psmd9, Psrc1, Ptbp1, Ptch1, Ptch2, Ptchd3, Ptdss2, Ptgdr, Ptges2, Ptp4a2, Ptpn20,
Ptprf, Ptprj, Ptprn, Ptprn2, Pura, Pvt1, Pwwp2a, Pxk, Pxylp1, Qprt, Qrfprl, R3hdml, Rab11a, Rab14, Rab21, Rab2a, Rab37, Rab39b, Rab3c, Rab3ip, Rab42, Rab44, Rabggta, Rabif, Rack1,
Rad18, Rad21l, Rad23b, Rai14, Ralb, Ralbp1, Ralgapa1, Ramp2, Ranbp6, Ranbp9, Rap1b, Rapgef1, Rapgef4, Rapgefl1, Rasgrp1, Rasgrp3, Rasl11a, Rassf3, Rbfox2, Rbm19, Rbm39, Rbm45, Rbm46, Rbmxl2, Rbpjl,
Rbpms, Rbx1, Rd3, Rdh13, Relb, Rell1, Reno1, Resp18, Rest, Rfc5, Rfng, Rgs6, Rgs8, Rhbdd2, Rhbg, Rhd, Rhebl1, Rhof, Rhpn2, Rimbp2, Rims2, Rin1, Riok1, Riok2, Rlbp1,
Rnd1, Rnd3, Rnf112, Rnf125, Rnf130, Rnf144b, Rnf168, Rnf17, Rnf19b, Rnf216, Rnf223, Rnf41, Rnpepl1, Rnu12, Rpap3, Rpl18, Rpl19, Rpl7l1, Rpp25, Rpp38, Rps10, Rps14, Rps15a-ps6, Rps17, Rps19bp1,
Rps24, Rps29, Rps6kl1, Rrp1, Rsph1, Rtel1, Rtf1, Rtkn2, Rtn2, Rtn4, Rtp1, Rtraf, Runx3, Rxfp2, Rxra, Rybp, S100a7a, Cabp1, S1pr1, S1pr4, Sack1d, Sall4, Samm50, Sap30l, Sarm1,
Saysd1, Sbk1, Scamp5, Scarna17, Scd1, Scd2, Scg2, Scn5a, Scn8a, Scnn1a, Scnn1g, Scpep1, Scube1, Scube3, Tdh, Sec14l1, Sec14l4, Sec23a, Sec31a, Sec31b, Selenon, Selenow, Sema4d, Sema5b, Senp2,
Sepsecs, Serinc2, Serpina1c, Serpinf2, Serpini1, Sestd1, Setmar, Setx, Sez6l, Sfrp2, Sgk1, Sgta, Sh2b2, Sh2b3, Sh3bgrl3, Sh3bp5, Sh3pxd2a, Sh3pxd2b, Sh3rf3, Shank2, She, Shf, Shisal2a, Shox2, Shroom3,
Siah2, Sik1, Sinhcaf, Sipa1l3, Sirt4, Sirt6, Six6, Ska1, Skap2, Ski, Skor1, Slamf9, Slc10a7, Slc12a5, Slc15a1, Slc16a14, Slc17a6, Slc17a7, Slc17a9, Slc1a5, Slc22a12, Slc22a16, Slc23a2, Slc23a4, Slc24a2,
Slc24a5, Slc25a31, Slc25a46, Slc26a4, Slc26a5, Slc29a1, Slc29a3, Slc29a4, Slc2a3, Slc33a2, Slc34a1, Slc35c1, Slc35d1, Slc35g1, Slc37a1, Slc38a1, Slc38a12, Slc38a4, Slc46a3, Slc47a2, Slc4a3, Slc52a3, Slc5a3, Slc61a1, Slc6a11,
Slc6a5, Slc6a6, Slc6a7, Slc75a1, Slc7a14, Slc7a15, Slc7a7, Lat2, Slc8b1, Slco1c1, Slco3a1, Slco5a1, Slit1, Slurp2, Slx4, Smap1, Smim14, Smim23, Smim38, Smim45, Smim8, Smoc1, Smpd4, Smpdl3b, Smtn,
Smug1, Smurf1, Sncg, Snhg20, Snhg3, Snhg7, Snora24, Snora26, Snora47, Snora65, Snord104, Snord12, Snord58b, Snord70, Snord93, Snrpe, Snrpf, Snx1, Snx10, Snx18, Snx24, Snx32, Snx4, Snx9, Soat2,
Socs2, Socs3, Sod3, Sorbs1, Sorcs3, Sost, Sowaha, Sowahb, Sox18, Sox4, Sp1, Sp3, Spata18, Spata32, Specc1l, Speer4b, Speer5-ps1, Sphk1, Spire1, Spns2, Spock1, Spock2, Spp2, Spred3, Spring1,
Spry2, Spsb1, Sptb, Sptbn4, Srcin1, Srebf1, Srgap1, Srl, Srm, Srr, Srrm1, Srrm2, Srrm4os, Ssbp3, Ssbp4, Ssc4d, Ssc5d, Ssr3, Sstr5, St3gal3, St3gal6, St6galnac3, St8sia1, St8sia3, St8sia4,
Stac2, Stard10, Stat5b, Stfa3, Sting1, Stk35, Stmn2, Stmnd1, Stom, Stra6l, Strada, Strip2, Stum, Stx1a, Stxbp1, Styxl2, Sulf1, Sult6b1, Sult6b2, Sun1, Sun5, Supt5, Susd6, Svil, Syce3,
Syde2, Sympk, Syn2, Syn3, Syna, Syndig1l, Synm, Sypl1, Syt12, Syt13, Syt14, Syt15, Syt2, Sytl1, Szrd1, T2, Tab2, Tada1, Taf8, Tamalin, Tas2r134, Tatdn2, Tbata, Tbc1d14, Tbc1d16,
Tbc1d2, Tbc1d30, Tbc1d7, Tbcd, Tbx6, Tcam1, Tcea3, Tcerg1l, Tcf15, Tcf7, Tcf7l1, Tcfl5, Tcp11, Tctn2, Tdrp, Tenm4, Terb2, Terc, Tesc, Tesk2, Tesmin, Tex101, Tex19.1, Tex2, Tex21,
Tex29, Tex44, Tex46, Tex50, Tfap2a, Tgm2, Thada, Thoc1, Thoc5, Thy1, Tiam1, Tiam2, Timcc, Tinf2, Tle5, Tll2, Tm9sf4, Tmc7, Tmcc3, Tmed11, Tmed9, Tmem106a, Tmem115, Tmem120b, Tmem121b,
Tmem126a, Tmem131, Tmem131l, Tmem132c, Tmem132cos, Tmem132d, Tmem150c, Tmem183a, Tmem184b, Tmem191, Tmem198, Tmem201, Tmem220, Tmem232, Tmem233, Tmem245, Tmem247, Tmem253, Tmem256, Tmem35b, Tmem44, Tmem50b, Tmem51os1, Tmem53, Tmem54,
Tmem63a, Tmem64, Tmod3, Tmprss11d, Tnfrsf13b, Tnfrsf19, Tnfrsf21, Tnk2os, Tnpo3, Tnrc18, Tnrc6b, Tns2, Tns3, Tob1, Tomm40, Top2a, Top2b, Tor1aip1, Tpd52, Tpd52l1, Tph2, Tpi1, Tpo, Tpp1, Tpp2,
TPT1P, Tra2b, Trap1, Trappc8, Trappc9, Trarg1, Trem2, Trh, Trim17, Trim25, Trim27, Trim31, Trim41, Trim52, Trim56, Trim61, Trim62, Trim67, Trim71, Trim72, Trim8, Trim9, Trmt6, Trmt9b, Trp53i11,
Trpd52l3, Trpm7, Tsc22d1, Tsen2, Tshz3, Tsnaxip1, Tspan15, Tspan33, Tspan5, Ttc17, Ttc23, Ttc39a, Ttc6, Ttll12, Ttyh1, Ttyh2, Tuba1a, Tubb3, Tubb4b, Tubb5, Tube1, Tubgcp3, Tufm, Tulp1, Tulp4,
Tut7, Txn2, Txnip, Txnl1, Uba2, Ubald2, Ubb, Ube2k, Ube2s, Ubr7, Ubxn1, Ubxn10, Uchl5, Uck2, Uckl1, Ucma, Ugp2, Umodl1, Unc5b, Unc5cl, Unc79, Uqcc2, Usp6nl, Utf1, Uvrag,
Vangl1, Vat1, Vdac1, Vdac2, Vgll3, Vgll4, Vip, Vit, Vmn1r1, Vmn1r2, Vmn1r223, Vmn1r30, Vmn2r22, Vmo1, Vps13b, Vps16, Vps26c, Vrk1, Vrtn, Vsig10, Vwa8, Vwf, Wapl, Wdfy1, Wdfy3,
Wdr20, Wdr5, Wdr73, Wdr89, Wee1, Wfs1, Wipf1, Wnt10a, Wnt2b, Wnt6, X99384, Xkr4, Xpa, Xpo1, Xpr1, Yars1, Ydjc, Yipf5, Ypel2, Ywhah, Ywhaq, Ywhaz, Yy1, Zar1l, Zbtb10,
Zbtb24, Zbtb34, Zbtb7c, Zbtb8a, Zc3h11a, Zc3h12a, Zc3h13, Zc3h14, Zc3h15, Zcchc3, Zdbf2, Zdhhc11, Zdhhc12, Zeb1os1, Zfat, Zfc3h1, Zfhx2, Zfp113, Zfp14, Zfp169, Zfp213, Zfp217, Zfp260, Zfp280b, Zfp281,
Zfp287, Zfp326, Zfp335, Zfp354c, Zfp365, Zfp369, Zfp395, Zfp423, Zfp459, Zfp518a, Zfp518b, Zfp532, Zfp574, Zfp579, Zfp600, Zfp61, Zfp628, Zfp638, Zfp639, Zfp64, Zfp661, Zfp663, Zfp668, Zfp704, Zfp706,
Zfp710, Zfp740, Zfp770, Zfp783, Zfp790, Zfp820, Zfp869, Zfp947, Zfp951, Zfp992, Zfr, Zfyve27, Zmym2, Zmynd8, Znrf2, Znrf3, Znrf4, Zrsr2-ps1, Zswim9, Zyg11a
